# CDC6 association with the ORC:origin complex

Organism: Homo sapiens
Source: Harmonizome dataset Reactome Pathways 2014
Set type: pathway

Genes (11):
CDC6, E2F1, E2F2, E2F3, MCM8, ORC1, ORC2, ORC3, ORC4, ORC5, ORC6

Link: http://www.reactome.org/PathwayBrowser/#/R-HSA-68689
